Fanconi anemia complementation group B
Homo sapiens, GenCC gene-disease validity submissions

Identifier: MONDO:0010351

Genes (1):
- FANCB (FA complementation group B): definitive (x-linked, ClinGen) PMID:15502827 PMID:21910217; strong (x-linked, Labcorp Genetics (formerly Invitae)) PMID:15502827 PMID:23613520; definitive (x-linked, G2P) PMID:15502827 PMID:16679491; strong (x-linked, PanelApp Australia) PMID:15502827; 1 more
